Organism: Homo sapiens
Source: Harmonizome dataset HMDB Metabolites of Enzymes
Set type: metabolite
Association: protein-metabolite associations by manual literature curation
Measurement: association by literature curation

Genes (101):
- AASDH (aminoadipate-semialdehyde dehydrogenase)
- ACAA1 (acetyl-CoA acyltransferase 1)
- ACAA2 (acetyl-CoA acyltransferase 2)
- ACAD10 (acyl-CoA dehydrogenase family member 10)
- ACAD11 (acyl-CoA dehydrogenase family member 11)
- ACAD8 (acyl-CoA dehydrogenase family member 8)
- ACAD9 (acyl-CoA dehydrogenase family member 9)
- ACADL (acyl-CoA dehydrogenase long chain)
- ACADM (acyl-CoA dehydrogenase medium chain)
- ACADS (acyl-CoA dehydrogenase short chain)
- ACADSB (acyl-CoA dehydrogenase short/branched chain)
- ACADVL (acyl-CoA dehydrogenase very long chain)
- ACBD3 (acyl-CoA binding domain containing 3)
- ACBD4 (acyl-CoA binding domain containing 4)
- ACBD5 (acyl-CoA binding domain containing 5)
- ACBD6 (acyl-CoA binding domain containing 6)
- ACBD7 (acyl-CoA binding domain containing 7)
- ACOT1 (acyl-CoA thioesterase 1)
- ACOT11 (acyl-CoA thioesterase 11)
- ACOT2 (acyl-CoA thioesterase 2)
- ACOT4 (acyl-CoA thioesterase 4)
- ACOT7 (acyl-CoA thioesterase 7)
- ACOT8 (acyl-CoA thioesterase 8)
- ACOT9 (acyl-CoA thioesterase 9)
- ACOX1 (acyl-CoA oxidase 1)
- ACOX2 (acyl-CoA oxidase 2)
- ACOX3 (acyl-CoA oxidase 3, pristanoyl)
- ACOXL (acyl-CoA oxidase like)
- ACSBG1 (acyl-CoA synthetase bubblegum family member 1)
- ACSBG2 (acyl-CoA synthetase bubblegum family member 2)
- ACSF2 (acyl-CoA synthetase family member 2)
- ACSF3 (acyl-CoA synthetase family member 3)
- ACSL1 (acyl-CoA synthetase long chain family member 1)
- ACSL3 (acyl-CoA synthetase long chain family member 3)
- ACSL4 (acyl-CoA synthetase long chain family member 4)
- ACSL5 (acyl-CoA synthetase long chain family member 5)
- ACSL6 (acyl-CoA synthetase long chain family member 6)
- ACSM1 (acyl-CoA synthetase medium chain family member 1)
- ACSM2A (acyl-CoA synthetase medium chain family member 2A)
- ACSM2B (acyl-CoA synthetase medium chain family member 2B)
- ACSM3 (acyl-CoA synthetase medium chain family member 3)
- ACSM4 (acyl-CoA synthetase medium chain family member 4)
- ACSM5 (acyl-CoA synthetase medium chain family member 5)
- ACSM6 (acyl-CoA synthetase medium chain family member 6)
- AGPAT1 (1-acylglycerol-3-phosphate O-acyltransferase 1)
- AGPAT2 (1-acylglycerol-3-phosphate O-acyltransferase 2)
- AGPAT3 (1-acylglycerol-3-phosphate O-acyltransferase 3)
- AGPAT4 (1-acylglycerol-3-phosphate O-acyltransferase 4)
- AGPAT5 (1-acylglycerol-3-phosphate O-acyltransferase 5)
- ALDH6A1 (aldehyde dehydrogenase 6 family member A1)
- AWAT1 (acyl-CoA wax alcohol acyltransferase 1)
- AWAT2 (acyl-CoA wax alcohol acyltransferase 2)
- BAAT (bile acid-CoA:amino acid N-acyltransferase)
- BCKDHA (branched chain keto acid dehydrogenase E1 subunit alpha)
- BCKDHB (branched chain keto acid dehydrogenase E1 subunit beta)
- BRD1 (bromodomain containing 1)
- DBI (diazepam binding inhibitor, acyl-CoA binding protein)
- DBT (dihydrolipoamide branched chain transacylase E2)
- DGAT1 (diacylglycerol O-acyltransferase 1)
- DGAT2 (diacylglycerol O-acyltransferase 2)
- DGAT2L6 (diacylglycerol O-acyltransferase 2 like 6)
- ECI2 (enoyl-CoA delta isomerase 2)
- FABP2 (fatty acid binding protein 2)
- FABP3 (fatty acid binding protein 3)
- FAR1 (fatty acyl-CoA reductase 1)
- FAR2 (fatty acyl-CoA reductase 2)
- GCDH (glutaryl-CoA dehydrogenase)
- GLYAT (glycine-N-acyltransferase)
- GLYATL1 (glycine-N-acyltransferase like 1)
- GLYATL2 (glycine-N-acyltransferase like 2)
- GNPAT (glyceronephosphate O-acyltransferase)
- GPAM (glycerol-3-phosphate acyltransferase, mitochondrial)
- GPAT2 (glycerol-3-phosphate acyltransferase 2, mitochondrial)
- GPAT3 (glycerol-3-phosphate acyltransferase 3)
- GPAT4 (glycerol-3-phosphate acyltransferase 4)
- HADHA (hydroxyacyl-CoA dehydrogenase trifunctional multienzyme complex subunit alpha)
- HADHB (hydroxyacyl-CoA dehydrogenase trifunctional multienzyme complex subunit beta)
- IVD (isovaleryl-CoA dehydrogenase)
- LCLAT1 (lysocardiolipin acyltransferase 1)
- LIPC (lipase C, hepatic type)
- LPCAT1 (lysophosphatidylcholine acyltransferase 1)
- LPCAT3 (lysophosphatidylcholine acyltransferase 3)
- LPCAT4 (lysophosphatidylcholine acyltransferase 4)
- MECR (mitochondrial trans-2-enoyl-CoA reductase)
- MOGAT1 (monoacylglycerol O-acyltransferase 1)
- MOGAT2 (monoacylglycerol O-acyltransferase 2)
- MOGAT3 (monoacylglycerol O-acyltransferase 3)
- NUDT7 (nudix hydrolase 7)
- PECR (peroxisomal trans-2-enoyl-CoA reductase)
- PPARA (peroxisome proliferator activated receptor alpha)
- PPARD (peroxisome proliferator activated receptor delta)
- PPARG (peroxisome proliferator activated receptor gamma)
- SCD (stearoyl-CoA desaturase)
- SLC27A1 (solute carrier family 27 member 1)
- SLC27A2 (solute carrier family 27 member 2)
- SLC27A3 (solute carrier family 27 member 3)
- SLC27A4 (solute carrier family 27 member 4)
- SLC27A5 (solute carrier family 27 member 5)
- SOAT1 (sterol O-acyltransferase 1)
- SOAT2 (sterol O-acyltransferase 2)
- TRMO (tRNA methyltransferase O)

Set: Lauroyl-CoA
A medium-chain fatty acyl-CoA that results from the formal condensation of the thiol group of coenzyme A with the carboxy group of lauric (dodecanoic) acid. (Chemical Entities of Biological Interest Ontology, CHEBI_15521)
Link: http://www.hmdb.ca/metabolites/HMDB03571
